EGI1
Homo sapiens, Harmonizome dataset DepMap CRISPR Gene Dependency

Extrahepatic Cholangiocarcinoma cell line (Cancer Dependency Map)

Link: https://depmap.org/portal/cell_line/ACH-001494
Set type: cell line
Association: gene-cell line associations by sensitivity of cell line to gene knockdown
Measurement: relative cell proliferation

Genes (207):
DEGS1, PPARG, FITM2, AP5S1, EPS8L2, C1orf116, YAF2, OR52E2, PMEPA1, ECHDC3, BCAR3, DOCK5, AVP, LCE3D, TOP1MT, CAND2, VSX2, RSU1, GRK2, ARC, PTP4A3, TCEA3, VWF, PLA2G4B, GPIHBP1,
PRR22, TBC1D13, TMEM79, ADSS1, TTC9B, SP6, GCHFR, KRT6B, TSNAXIP1, KPNA7, ITGA3, POTEM, KLF3, GGA3, NXPH3, MAD1L1, BCAP31, FCN2, LRRK2, ZNF410, PODXL2, SLC39A11, ADGRB2, ABI1, CD151,
DDX43, KRT86, RNF114, SIAH3, ZNF627, POLN, PABPN1L, ERCC1, HS3ST4, GNA13, BMPR2, CCDC134, ZNF319, TMEM74B, HSBP1, CASKIN2, OR2A25, ZP2, RBM26, NSD3, TMSB15A, TTC7A, ARHGAP29, CPNE8, MRGPRX1,
ERAP1, DNAAF1, GPR20, SLC43A2, ASPSCR1, SLC16A14, MYL6, ZNF468, RAF1, PIANP, HSPA1L, BMPR1A, GPR148, G3BP1, DOCK6, ITGB1, RAC2, ZC4H2, PIGR, PPHLN1, PROP1, MAFF, ZFP1, TEAD1, TUBB2A,
AMHR2, OLIG3, OCM2, STK10, ENDOU, IFITM5, ATF7, CHID1, MYO6, ATP13A3, PARN, PRM2, OR1L8, C1QTNF6, LRRC37B, PDIA3, GDF11, AADAC, LILRA4, ORMDL2, MEA1, IVD, CELA2A, MPRIP, OR6N2,
CASK, ASS1, VASP, COX4I2, CTNNA1, ZWILCH, OR6N1, SMTNL2, MPHOSPH6, SP1, SOWAHA, MYLK4, CCDC166, MED23, OR5B17, OR6C74, MARK2, IFT80, CPNE7, HOXB2, RPL41, PCDHB16, MYT1L, NSUN5, POTED,
KIF4B, CYP1A1, ZBTB39, CABLES1, TAC3, SERP2, ANKRD9, OR4D1, PYY, C20orf96, CTAG2, MRGPRD, MYO16, CATSPERQ, PEX1, RGS17, NPEPPS, ZCCHC2, WASF2, ANP32D, SUN2, ALDH6A1, ABRAXAS1, OXT, PRICKLE1,
GSX1, CBFA2T2, COL1A1, PEX19, MCRIP1, GPSM1, CCNC, FGD2, P4HB, OR11L1, ST6GALNAC6, SERPINB9, CAPN13, LDHA, HSPB7, LCE3C, CSNK2A1, CIDEA, CCDC157, MAFA, TCF24, PDE6G, ADARB1, LYPD2, TMEM52B,
TAF13, DGKQ, NKAPL, OR10AD1, RFLNA, SCX, ELMO3
